Set: GOBP_T_CELL_MIGRATION
Species: Homo sapiens
Database: MSigDB 2026.2.Hs, GO biological process
Description: T cell migration
Exact source: GO:0072678

Members (68):
GPR15LG, CD200, CCR2, CXCR3, CCL5, APP, TMEM102, ABL1, CXCL13, ITGA4, TNFRSF14, RHOA, DEFA1B, CD200R1, SLC12A2, SPNS2, CCL3, PLEC, RIPK3, DEFA4, ADAM10, AIRE, CCL2, GPR183, CCR6,
DEFA1, PIK3CG, ADAM17, WNK1, PYCARD, DOCK8, CXCL10, ITGB3, STK39, LRCH1, XCL1, CCL26, S100A7, ITGAL, LGALS9, MSN, SPN, CXCL11, CCL21, APOD, ABL2, ADAM8, CXCL16, ASCL2, F11R,
CCL20, CD69, IL27RA, CXCL12, P4HB, OXSR1, ZAP70, WNT5A, GNAI1, RIPOR2, MYO1G, FADD, PIK3CD, S1PR1, XG, CD99, GPR15, AIF1
